Transcription factor: FOXD2 (forkhead box D2)
Species: Homo sapiens
Database: ChEA3 tissue library, adipose
Content: genes co-expressed with the factor in samples of this tissue

Co-expressed genes (300):
KDM4D WDR77 LARS2 TLCD1 DOLPP1 FRMD8 SLC2A6 FASTKD4 DDX49 UFSP1 VPS37D ANKRD13B ALDOA TTLL12 RPS2P32 MTFP1 PYCR3 RP11-80H5.5 POLD2 POLR1E HPS6 ZBTB42 CLPB PARS2 NR2F6
HYAL3 RRP9 DDX28 PCYT2 RAC3 SLC25A52 ZNF837 ANKRD9 HACD1 VAX2 CCDC134 CIAPIN1 ABHD8 MRPL37 ESRRA EBP CDK5 ADRM1 DOLK SLC25A1 ARMC6 APEH MAPK12 NCLN EXOSC4
GJD3 DUS2 NSDHL MARS2 DESI1 SHC1 DPP3 TTI1 XPNPEP1 SPHK2 SNPH GCAT RPS10-NUDT3 C1QBP FLVCR2 MAP6D1 UQCRFS1P1 YARS2 PDSS1 DEAF1 RPUSD1 ECE2 KLHL18 FBXO46 MCRIP2
CENPBD2P TALDO1 ACY1 PDF RP11-573D15.1 SPINDOC ZFTA SCAP TPI1P2 ALG12 AHCY CDKN2A SIL1 RPP40 JMJD4 ZNF79 FAM86C1P COQ9 KCNK7 CAPN5 FDXR FASTKD5 PHB1 SNAP47 RP11-529K1.3
APRT TIMM22 SHBG ENDOG STARD7 B3GALT6 STK32C DNAJA3 PKD2L1 PGP TMEM177 DHCR24 MPDU1 ACAT2 CTD-3138B18.4 ACSF2 EARS2 PSMD3 AARS2 ZNF672 FAM86JP RP1 RP11-371A22.1 TIGD5 PANK1
MVK C1orf53 TOMM40 CFAP119 ALKBH1 VANGL1 MRPS16 ISOC2 RNF40 RP11-234B24.6 GAMT COX10 ERCC8 HSPA8P8 LETM1 ULBP3 FAM151A IZUMO4 PACSIN3 PINX1 CCDC85B SLC25A1P5 CCT3 POMGNT1 ZNF771
RTL9 FCRLB SLC66A1 EIF4A1P4 AEN ACSS2 ATP5MF-PTCD1 TPGS1 RAP1GDS1 EI24 DNASE1L2 PSMG3 TMEM97 AGT FNDC11 RPUSD2 EIPR1 APOC1P1 MRPL44 TARBP2 NR1H3 SARS2 AC129492.1 GLYCTK RRP1
PNPO RXRG NAIF1 NCR3LG1 ABCF2 AP1B1 ANKRD24 NME1 CYSRT1 XXYLT1 FDPS AFG3L2 ATP5F1AP2 ALDH1B1 FAHD1 NUDT4B NUDT4P2 RSPH9 USP5 VPS25 SIGMAR1 CENPN H2BC12L ATAD3A DDX31
CLTCL1 ZNHIT2 AP2A1 CBR1 SAC3D1 B9D1 TAF6L CTC-260F20.3 RP5-994D16.12 NFS1 C16orf95 TUBG1 MKNK2 UGT1A4 RTN4IP1 UBASH3B FAM53A MRPS12 HACL2 MON1A OGFR TOMM5 BOP1 CCT7 GAS2L2
RP11-500M8.7 BCAT2 GLTPD2 TWF2 SLC25A15 GRWD1 AP5S1 AIMP2 SCML2 SLC27A4 SNRPN APEX2 RPP25L FAM86DP DVL2 COQ2 SLC25A22 DHCR7 MRM3 VPS18 SLC61A1 COA4 MPC2 SGO1 NRL
PGAP6 ZSWIM3 CBX8 UROS UTP4 TP53RK CPT2 MANEAL DNAJC11 DNAJC5 SLC25A11 TBL3 CDKN1A RHBDL1 LSM4 PITRM1 TXNRD2 RCC1L HMOX2 EEF1GP1 MRPS27 TMIGD2 ECSIT ZMAT5 RUVBL1
UBTD1 ADISSP PIERCE1 PPP2R5D DNAI3 ACOT8 NOTO PPIL1 MPV17L2 NUTF2 FADS2 MIEF1 MRGBP SLC38A12 ADGRF3 CTU1 TRIM35 YIF1B CASTOR1 MGAT2 CCDC71 ABCC11 ABCB8 TIMM13 ADGRB2
